# Histone mrna 3' end processing factors (HPF)

Organism: Drosophila melanogaster
Source: FlyBase gene groups

Histone pre-mrna cleavage complex (HCC) (10):
- Clp (Clipper)
- Cpsf100 (Cleavage and polyadenylation specificity factor 100)
- Cpsf160 (Cleavage and polyadenylation specificity factor 160)
- Cpsf73 (Cleavage and polyadenylation specificity factor 73)
- CstF50 (Cleavage stimulation factor 50 kD subunit)
- CstF64 (Cleavage stimulation factor 64 kD subunit)
- Fip1 (Factor interacting with poly(A) polymerase 1)
- su(f) (suppressor of forked)
- Sym (Symplekin)
- Wdr33 (WD repeat domain 33)

U7 small nuclear ribonucleoprotein particle (U7) (8):
- snRNA:U7 (small nuclear RNA U7)
- SmF (Small ribonucleoprotein particle protein SmF)
- SmD3 (Small ribonucleoprotein particle protein SmD3)
- Lsm11 (Lsm11)
- SNRPG (Small nuclear ribonucleoprotein G)
- SmE (Small ribonucleoprotein particle protein SmE)
- Lsm10 (Lsm10)
- SmB (Small ribonucleoprotein particle protein SmB)

Histone mrna 3' end processing factors - accessory (HPF-A) (2):
- FLASH (FLICE-associated huge protein)
- Slbp (Stem-loop binding protein)

Identifier: FBgg0000630
Child terms with annotated genes: Histone pre-mrna cleavage complex (HCC) (10); U7 small nuclear ribonucleoprotein particle (U7) (8); Histone mrna 3' end processing factors - accessory (HPF-A) (2)
